Transcription factor: NKX2-2 (NK2 homeobox 2)
Species: Homo sapiens
Database: TFLink, small-scale evidence

Targets (1):
- NPPA (natriuretic peptide A): chromatin immunoprecipitation assay, inferred by curator [ReMap, TRRUST]; PMID 29126285, 29087512, 14573514
